Transcription factor: SAFB2 (scaffold attachment factor B2)
Species: Homo sapiens
Database: ChEA3 tissue library, adipose
Content: genes co-expressed with the factor in samples of this tissue

Co-expressed genes (300):
SAFB, SFSWAP, GGA3, ZNF276, BICRA, CNOT3, TSC2, RERE, ANKS3, EXD3, MED12, DNM2, SEMA4C, YJEFN3, POLM, DIDO1, NCOR2, CCDC120, KLHDC4, SIN3B, SRRM2, MAML1, EPN1, ATN1, ARHGEF1,
ARHGAP33, NPIPA1, SNRNP70, TSPYL2, TMEM255B, GAK, MAP3K11, INPP5E, CROCC, TUBGCP6, PHF2, TNS2, LRCH4, CLASRP, FHIP2B, RHOT2, PNPLA7, CLK2, MAPK8IP3, ZNF213, FBRSL1, ZNF142, CLCN2, DNHD1, KLC1,
MEF2D, USP36, IRF3, CDK10, PITPNM2, GIT1, OTUD5, AKAP8, CAMTA2, CXXC1, POLE, MZF1, SMARCC2, ZMIZ2, CAPS, EGFL8, CDK11A, ATXN2L, LENG8, CEP164, C2CD2L, GIGYF1, CEACAM19, CHRD, PRKD2,
SEMA6B, ANKRD11, RHPN1, COX19, RTEL1-TNFRSF6B, AKAP17A, CHERP, BAHCC1, INTS11, SEC16A, SCNN1D, PKD1P6, SOX13, PRR12, WDR90, HCFC1, TRIP10, MATCAP1, FLYWCH1, ITGB4, UCKL1, POLR2A, PCNT, DDX51, PHRF1,
TBC1D17, HSF4, NISCH, FMNL3, IFFO1, STAG3, HEMK1, FAM193A, ENGASE, ZSCAN18, CRIP2, SRRT, PI4KAP2, POM121, RILPL1, MLXIP, PLCG1, MBD6, RAB3IL1, TYK2, PPP1R12C, NSUN5P1, NOS3, PELP1, APBA3,
RFX1, NEIL1, TNK2, CORO7, CPSF1, MUS81, RP11-468E2.4, EP400P1, ROBO3, RNF207, XRCC3, PLEKHA7, ILKAP, MORN1, MED15, ACIN1, RIPOR1, FBRS, CCDC57, WBP2, MBD1, MAP3K6, NUP214, WASH2P, BRD1,
CALCOCO1, PTOV1, SLC12A7, HECTD4, LUC7L, TMEM63A, RANBP3, CUX1, STARD8, CIZ1, HNRNPUL1, MAU2, EPN2, DENND6B, MLLT1, SRCAP, HSD17B1, TCEA2, BRD4, MICAL3, EHMT1, RADIL, EGFL7, SIPA1, WWC3,
CDH23, CNNM3, INO80E, TBKBP1, SH3GLB2, PHF8, MYO15B, SNAPC4, NELFA, SETD1A, TCF25, KMT2B, EBF4, ZNF316, GSDMD, KMT2D, PTPN23, LTBP3, CACNA2D2, MTCL2, PPP1R13B, PDE4A, MARK4, ZDHHC1, ATP6V0C,
SYNGAP1, TMC6, IFT140, CNOT12, NRIP2, PML, BAZ2A, RAB11FIP3, MIB2, TCOF1, KDM2A, MCF2L, SAMD4B, CBFA2T3, DOT1L, NPDC1, SETD1B, DGCR8, PLA2G4B, HDAC10, SPEN, TMEM259, PRR14, CRTC1, DCAF15,
MLLT6, RECQL5, DPH1, PODN, INF2, LMF2, LAS1L, TERF2, WDR27, PARP6, GABBR1, NFYC, ULK1, SF3B2, BCAM, NPHP4, ADCY4, CAPN10, NPEPL1, FOXP4, CREBBP, GGT5, MED25, CCAR2, ZNF76,
TAOK2, XRCC1, RAD9A, SCAF4, PHF21A, TFEB, MGRN1, CCDC61, TAF1C, MTA1, TCF7L1, KANK3, MNT, LGI4, SAXO4, IL15RA, HSPG2, KLF2, CBFA2T2, CDC42BPB, MYH9, TRMT2A, RNF214, CABIN1, EP400,
MAP2K7, MLXIPL, ZNF707, DBNL, MAP7D1, CCDC159, RABL6, CHTF18, TJAP1, WTIP, PACS2, SHANK3, SYVN1, RAB11B, NFKBID, SIN3A, LAMA5, ARHGAP1, POM121C, RALGDS, NFIC, STX4, MAST2, NXF1, TPCN1
